Organism: Homo sapiens
Source: Harmonizome dataset Pathway Commons Protein-Protein Interactions
Set type: interacting protein
Association: protein-protein associations from low-throughput or high-throughput protein-protein interaction data
Measurement: association by data aggregation

Genes (8):
- BCAR1 (BCAR1 scaffold protein, Cas family member)
- CRKL (CRK like proto-oncogene, adaptor protein)
- EGFR (epidermal growth factor receptor)
- ELAVL1 (ELAV like RNA binding protein 1)
- FYN (FYN proto-oncogene, Src family tyrosine kinase)
- SEMA4B (semaphorin 4B)
- TRAF6 (TNF receptor associated factor 6)
- UBC (ubiquitin C)

Gene list: DCBLD2
discoidin, CUB and LCCL domain containing 2.  (NCBI Entrez Gene Database, 131566)
Link: http://www.ncbi.nlm.nih.gov/gene/131566
